Organism: Homo sapiens
Source: DSigDB
Evidence: text mining of abstracts

Genes named with it (4):
- CYP2B6 (cytochrome P450 family 2 subfamily B member 6): PMID 22924794, 23550066, 21045201, 20876785, 20876785, 21766881
- CYP2C8 (cytochrome P450 family 2 subfamily C member 8): PMID 23732297, 24889073, 21244437, 21244437, 24335510, 20456834
- CYGB (cytoglobin): PMID 23698259, 24889073, 21244437, 21351567, 21622627, 21045201
- HLP (hyperkeratosis lenticularis perstans): PMID 23550066, 23732297, 24889073, 21576599, 20863320, 24335510

Compound: TROLEANDOMYCIN
